# Dying cells, Skin

Organism: Mus musculus
Source: singleCellBase
Tissue: Skin

Markers, PMID 32259486 (1):
- mt-Co1 (cytochrome c oxidase I, mitochondrial)

Papers: Defining the Design Principles of Skin Epidermis Postnatal Growth
